KLF4 (KLF transcription factor 4)
Homo sapiens, ChEA3 tissue library, circulatory

Content: genes co-expressed with the factor in samples of this tissue

Co-expressed genes (300):
GAP43, CCL4L2, FTLP17, ATP5MGP7, AIF1, PILRA, NKG7, HLA-DPB1, CCL5, CD3D, CD58, OTOA, TNFSF14, XCL1, CD8B, NAPSB, RP11-101E19.8, RP11-12A2.1, LCK, GZMB, RP11-465B22.3, RGS2, KLRB1, AQP3, HLA-DMA,
RP11-435P24.2, GPR132, APOBEC3G, HLA-DQB1, MMP9, CD48, CD96, C1DP1, COX17P1, FCGR1BP, ARL4C, IL18RAP, JAML, CALHM6, RP11-142L4.2, GPR65, ZNF10, ICAM4, ITGB2, GPR183, HSPA6, MS4A6A, CTD-2370N5.3, TRAT1, FOS,
FCGR1A, CH17-8C20.5, RSRC2, RP11-283C24.2, IL10, C1QA, XCL2, NFE2L2, RHCG, CD8A, HSPE1P4, DCSTAMP, HSPE1P14, SIGLEC7, PSMC1P5, ACOD1, VCPKMT, AIM2, AC092933.4, TYROBP, B2M, CCDC152, CCL4, AC006978.6, CD2,
SLAMF1, CLEC12A, SEC14L4, CCDC110, NACA3P, PTGER2, CCR5, NBPF12, COXFA4L3, NRBF2P3, BCL2A1, APOC1, AC006042.8, CDKN2AIP, CCL3, ALOX5, CALM1P2, PNRC2P1, FCER1G, FBP1, NT5C3A, EGR1, RPS15AP17, MTND1P23, DEF6,
RPS23P8, RAMAC, RP11-457M11.6, MAP3K8, FOLR2, SERPINA2, PKD2L1, NCF4, RP11-157G21.2, CXCR6, RASSF5, CIRSR, FTLP14, RPL5P28, SEMA4A, JUNB, H3-3B, AC007390.4, TTLL10, MOGAT1, AC008074.1, CXCL2, NFKBIA, CTD-3066C23.1, TRBC1,
ZFP36, CIMAP1B, CTB-63M22.1, NDUFB2, RABGEF1, RPL3P4, SIGLEC9, IGHVII-30-43, ID2, NBPF9, ZDHHC11B, TASL, NCF1B, HLA-DRB1, GZMA, LYSET, GCHFR, CTD-3105H18.5, HCAR2, DUSP10, TEX14, ST20, PVRIG, TSSC2, GLRX2,
FOSB, GMFG, TIMM8BP2, CST7, PTPRCAP, TLR5, CA2, RP11-96L14.7, NDUFB10P1, CCNL1, GPR42, GAPT, ELOCP33, MTCO1P40, SELENOK, GADD45B, CLEC2D, EREG, IFITM8P, CHURC1-FNTB, IFI30, AC010980.2, SEC62, CD52, RP4-742C19.12,
LAMTOR5, CRYBB1, CTD-2062F14.2, AUTS2, PYHIN1, ATP5MKP1, HDC, SLAMF7, RP11-271C24.3, FAM177A1, RP11-76H14.2, CCL20, TNIP3, FTLP5, TRAC, RPL6P27, SNRPFP1, CNOT4, MIOX, FBXW10, HCST, ZNF682, CYP21A2, AL132640.1, TCHH,
RPL12P47, RP3-370M22.8, PTPN22, ZFP91-CNTF, BIRC3, CREG1, APOE, AL353662.1, CDKL3, RP11-75L1.2, HSPE1P3, IER5, CPVL, HLA-DRB3, IL2, GLRX, CLDND1, ZNF683, ZNF569, HEXIM1, RP11-34P1.2, SLC16A6, CTD-2027G2.1, ZNF267, CFAP210,
JUN, AK6, TRGV4, YTHDC1, S100A4, ATP5F1EP2, RP11-325O24.5, AC133965.1, CCL8, CYCSP30, APBB1IP, RP11-480N24.4, ICOS, PLEK, MBIP, IFITM2, FTLP8, HCAR3, PTPN2, CEP83, TESK2, KCNK5, RPL21P24, HLA-B, SLC25A53,
TUBD1, HSPA1A, THEMIS, PMFBP1, MRPS18C, NR4A2, RP11-422P24.9, SDS, BCL11B, GNLY, IL2RG, MTND1P27, RFESD, HDIP1, CD247, EVI2A, NQO2, CCL3L3, SPOCK2, LCP2, TPRG1, RP11-208P4.1, RP4-781L3.1, ELOCP29, TTYH2,
PBX4, CD83, HMGN2P9, UQCR10, AC007383.6, RP11-1217F2.1, ELOCP2, BATF, IGSF6, SGMS1, RP11-389O22.4, LTC4S, PAIP2, TNFAIP3, FDX1, MTCO3P8, CWC25, PLAC9, RP11-158D2.1, SLIRP, JARID2, MYLIP, RP11-126D17.1, COX17, DDIT3
